# congenital disorder of glycosylation type IId

Organism: Homo sapiens
Source: Rat Genome Database disease ontology annotations
Evidence codes: EXP inferred from experiment; IAGP association of genotype and phenotype

A congenital disorder of glycosylation type II that has material basis in an autosomal recessive mutation of the B4GALT1 gene on chromosome 9p21.1.

Genes annotated directly (1):
- B4GALT1 (beta-1,4-galactosyltransferase 1): EXP from CTD; IAGP from ClinVar; IAGP from OMIM; 2 more

Identifier: DOID:0070256
Synonyms: B4GALT1-CONGENITAL DISORDER OF GLYCOSYLATION; B4GALT1-RELATED CONDITION; CDG2D; CDG IID; CDGIID; congenital disorder of glycosylation type 2D
Parent terms: is a congenital disorder of glycosylation type II; is a autosomal recessive disease
